Organism: Mus musculus
Source: miEAA, miRWalk Pathways mature

microRNAs (45):
- mmu-let-7b-5p
- mmu-miR-106b-5p
- mmu-miR-122-5p
- mmu-miR-124-3p
- mmu-miR-133a-3p
- mmu-miR-136-5p
- mmu-miR-145a-5p
- mmu-miR-146a-5p
- mmu-miR-149-5p
- mmu-miR-150-5p
- mmu-miR-155-5p
- mmu-miR-15a-5p
- mmu-miR-17-5p
- mmu-miR-181a-5p
- mmu-miR-190a-5p
- mmu-miR-19b-3p
- mmu-miR-1a-3p
- mmu-miR-200a-3p
- mmu-miR-200b-3p
- mmu-miR-200c-3p
- mmu-miR-20a-5p
- mmu-miR-210-3p
- mmu-miR-219a-5p
- mmu-miR-221-3p
- mmu-miR-222-3p
- mmu-miR-223-3p
- mmu-miR-24-3p
- mmu-miR-26a-5p
- mmu-miR-297a-5p
- mmu-miR-301b-3p
- mmu-miR-30a-5p
- mmu-miR-30e-5p
- mmu-miR-324-3p
- mmu-miR-340-5p
- mmu-miR-34b-5p
- mmu-miR-362-5p
- mmu-miR-425-5p
- mmu-miR-429-3p
- mmu-miR-449a-5p
- mmu-miR-494-3p
- mmu-miR-541-5p
- mmu-miR-758-3p
- mmu-miR-7b-5p
- mmu-miR-9-5p
- mmu-miR-93-5p

microRNA set: mmu04144 Endocytosis
